Gene list: pachytene progression during oogenesis variant WBPhenotype:0001946
Species: Caenorhabditis elegans
Database: WormEnrichr library Phenotypes WormBase 2018
Set type: genes associated with a phenotype

Genes (70):
- chs-1 (Chitin synthase chs-1)
- csn-6 (COP9 signalosome complex subunit 6)
- ctps-1 (CTP synthase)
- eef-1A.1 (Elongation factor 1-alpha)
- eif-2beta (Eukaryotic translation initiation factor 2 subunit 2)
- eif-3.C (Eukaryotic translation initiation factor 3 subunit C)
- eif-3.I (Eukaryotic translation initiation factor 3 subunit I;Serine-threonine kinase receptor-associated protein)
- erfa-1 (Eukaryotic peptide chain release factor subunit 1)
- fasn-1 (Fatty acid synthase)
- gld-1 (Female germline-specific tumor suppressor gld-1)
- grl-10 (Ground-like domain-containing protein)
- his-47 (Histone H2A)
- his-57 (Histone H2A)
- his-61 (Histone H2A)
- his-65 (Histone H2A)
- his-68 (Histone H2A)
- hsp-1 (Heat shock protein hsp-1)
- inx-14 (Innexin-14)
- inx-8 (Innexin-8)
- inx-9 (Innexin)
- lpin-1 (LNS2/PITP domain-containing protein)
- lsm-5 (U6 snRNA-associated Sm-like protein LSm5)
- mek-2 (Dual specificity mitogen-activated protein kinase kinase mek-2)
- mog-5 (putative pre-mRNA-splicing factor ATP-dependent RNA helicase mog-5)
- mpk-1 (Mitogen-activated protein kinase mpk-1)
- mup-4 (Transmembrane matrix receptor MUP-4)
- noca-1 (Non-centrosomal microtubule array protein 1)
- ostb-1 (Dolichyl-diphosphooligosaccharide--protein glycosyltransferase 48 kDa subunit)
- paa-1 (putative serine/threonine-protein phosphatase PP2A regulatory subunit)
- pcf-11 (CID domain-containing protein;Polyadenylation and cleavage factor homolog 11)
- rbx-1 (RING-box protein 1)
- rpl-10a (Large ribosomal subunit protein uL1)
- rpl-12 (Large ribosomal subunit protein uL11)
- rpl-13 (Large ribosomal subunit protein eL13)
- rpl-15 (Large ribosomal subunit protein eL15)
- rpl-17 (Large ribosomal subunit protein uL22)
- rpl-26 (Large ribosomal subunit protein uL24)
- rpl-31 (Large ribosomal subunit protein eL31)
- rpl-39 (Large ribosomal subunit protein eL39)
- rps-10 (Plectin/eS10 N-terminal domain-containing protein)
- rps-15 (Small ribosomal subunit protein uS19)
- rps-19 (Small ribosomal subunit protein eS19)
- rps-20 (Small ribosomal subunit protein uS10)
- rps-23 (Small ribosomal subunit protein uS12)
- rps-26 (Small ribosomal subunit protein eS26)
- rps-27A (Ubiquitin-like protein 1)
- rps-3A (Small ribosomal subunit protein eS1)
- rps-5 (Small ribosomal subunit protein uS7)
- rps-6 (Small ribosomal subunit protein eS6)
- rps-7 (Small ribosomal subunit protein eS7)
- rps-8 (Small ribosomal subunit protein eS8)
- rps-9 (Small ribosomal subunit protein uS4)
- rpsa-1 (Small ribosomal subunit protein uS2)
- skr-1 (Skp1-related protein)
- skr-2 (Skp1-related protein)
- snr-4 (putative small nuclear ribonucleoprotein Sm D2)
- snr-5 (putative small nuclear ribonucleoprotein F)
- snr-6 (putative small nuclear ribonucleoprotein E)
- snr-7 (putative small nuclear ribonucleoprotein G)
- tads-1 (Replication termination factor 2)
- tba-1 (Tubulin alpha chain)
- tbg-1 (Tubulin gamma chain)
- trcs-1 (Alpha/beta hydrolase fold-3 domain-containing protein)
- trcs-2 (TRansport of membrane to Cell Surface)
- ubq-2 (Ubiquitin)
- vha-11 (V-type proton ATPase subunit C)
- vps-4 (vesicle-fusing ATPase)
- Y32G9B.1 (DUF148 domain-containing protein;Ntox28 domain-containing protein;STI1 domain-containing protein)
- Y48G8AL.7 (Origin recognition complex subunit 6)
- ZC434.4 (Ribosomal RNA-processing protein 7 homolog)
